Organism: Caenorhabditis elegans
Source: Alliance of Genome Resources disease annotations
Evidence codes: IEA electronic annotation

Associated genes (151):
- acn-1: implicated via orthology, IEA based on ACE (Hsa)
- add-1: marker via orthology, IEA based on ADD1 (Hsa)
- add-2 (Adducin-related protein 2;Class II aldolase/adducin N-terminal domain-containing protein): marker via orthology, IEA based on ADD1 (Hsa)
- asp-1: marker via orthology, IEA based on REN (Hsa)
- asp-12: marker via orthology, IEA based on REN (Hsa)
- asp-15: marker via orthology, IEA based on REN (Hsa)
- asp-16: marker via orthology, IEA based on REN (Hsa)
- asp-17 (Aspartic protease 17): marker via orthology, IEA based on REN (Hsa)
- asp-18: marker via orthology, IEA based on REN (Hsa)
- asp-3: marker via orthology, IEA based on REN (Hsa)
- asp-4: marker via orthology, IEA based on REN (Hsa)
- asp-5: marker via orthology, IEA based on REN (Hsa)
- asp-7: marker via orthology, IEA based on REN (Hsa)
- C01G5.5: marker via orthology, IEA based on AKR1C3 (Hsa)
- C07D8.6: marker via orthology, IEA based on AKR1C3 (Hsa), Akr1c3 (Rno)
- C35A11.4: marker via orthology, IEA based on SLC2A1 (Hsa)
- C45B11.6: implicated via orthology, IEA based on EPHX1 (Hsa)
- C56G3.2: marker via orthology, IEA based on AKR1C3 (Hsa), Akr1c3 (Rno)
- cbp-1: marker via orthology, IEA based on CREBBP (Hsa)
- chil-11: marker via orthology, IEA based on CHI3L1 (Hsa)
- chil-13: marker via orthology, IEA based on CHI3L1 (Hsa)
- chil-15: marker via orthology, IEA based on CHI3L1 (Hsa)
- chil-17: marker via orthology, IEA based on CHI3L1 (Hsa)
- chil-18: marker via orthology, IEA based on CHI3L1 (Hsa)
- chil-2: marker via orthology, IEA based on CHI3L1 (Hsa)
- chil-23: marker via orthology, IEA based on CHI3L1 (Hsa)
- chil-24: marker via orthology, IEA based on CHI3L1 (Hsa)
- chil-8: marker via orthology, IEA based on CHI3L1 (Hsa)
- cht-1: marker via orthology, IEA based on CHI3L1 (Hsa)
- cki-2: implicated via orthology, IEA based on Cdkn1c (Mmu)
- cpi-1: marker via orthology, IEA based on CST3 (Hsa)
- cpi-2: marker via orthology, IEA based on CST3 (Hsa)
- cri-2: marker via orthology, IEA based on TIMP1 (Hsa)
- cubn-1: marker via orthology, IEA based on CUBN (Hsa)
- cyp-23A1: marker via orthology, IEA based on CYP2J2 (Hsa), CYP2R1 (Hsa)
- cyp-33A1: marker via orthology, IEA based on CYP2J2 (Hsa), CYP2R1 (Hsa)
- cyp-33B1: marker via orthology, IEA based on CYP2J2 (Hsa), CYP2R1 (Hsa)
- cyp-33C1: marker via orthology, IEA based on CYP2J2 (Hsa), CYP2R1 (Hsa)
- cyp-33C11 (CYtochrome P450 family): marker via orthology, IEA based on CYP2J2 (Hsa), CYP2R1 (Hsa)
- cyp-33C12: marker via orthology, IEA based on CYP2J2 (Hsa), CYP2R1 (Hsa)
- cyp-33C2: marker via orthology, IEA based on CYP2J2 (Hsa), CYP2R1 (Hsa)
- cyp-33C3 (CYtochrome P450 family): marker via orthology, IEA based on CYP2J2 (Hsa), CYP2R1 (Hsa)
- cyp-33C4: marker via orthology, IEA based on CYP2J2 (Hsa), CYP2R1 (Hsa)
- cyp-33C5: marker via orthology, IEA based on CYP2J2 (Hsa), CYP2R1 (Hsa)
- cyp-33C6: marker via orthology, IEA based on CYP2J2 (Hsa), CYP2R1 (Hsa)
- cyp-33C7: marker via orthology, IEA based on CYP2J2 (Hsa), CYP2R1 (Hsa)
- cyp-33C8: marker via orthology, IEA based on CYP2J2 (Hsa), CYP2R1 (Hsa)
- cyp-33C9 (CYtochrome P450 family): marker via orthology, IEA based on CYP2J2 (Hsa), CYP2R1 (Hsa)
- cyp-33D1: marker via orthology, IEA based on CYP2J2 (Hsa), CYP2R1 (Hsa)
- cyp-33D3: marker via orthology, IEA based on CYP2J2 (Hsa), CYP2R1 (Hsa)
- cyp-33E1: marker via orthology, IEA based on CYP2J2 (Hsa), CYP2R1 (Hsa)
- cyp-33E2: marker via orthology, IEA based on CYP2J2 (Hsa), CYP2R1 (Hsa)
- cyp-34A1 (CYtochrome P450 family): marker via orthology, IEA based on CYP2J2 (Hsa), CYP2R1 (Hsa)
- cyp-34A10: marker via orthology, IEA based on CYP2J2 (Hsa), CYP2R1 (Hsa)
- cyp-34A2: marker via orthology, IEA based on CYP2J2 (Hsa), CYP2R1 (Hsa)
- cyp-34A5: marker via orthology, IEA based on CYP2J2 (Hsa), CYP2R1 (Hsa)
- cyp-34A6 (CYtochrome P450 family): marker via orthology, IEA based on CYP2J2 (Hsa), CYP2R1 (Hsa)
- cyp-34A7: marker via orthology, IEA based on CYP2J2 (Hsa), CYP2R1 (Hsa)
- cyp-34A8: marker via orthology, IEA based on CYP2J2 (Hsa), CYP2R1 (Hsa)
- cyp-34A9: marker via orthology, IEA based on CYP2J2 (Hsa), CYP2R1 (Hsa)
- cyp-35A1: marker via orthology, IEA based on CYP2J2 (Hsa), CYP2R1 (Hsa)
- cyp-35A2: marker via orthology, IEA based on CYP2J2 (Hsa), CYP2R1 (Hsa)
- cyp-35A3: marker via orthology, IEA based on CYP2J2 (Hsa), CYP2R1 (Hsa)
- cyp-35A4: marker via orthology, IEA based on CYP2J2 (Hsa), CYP2R1 (Hsa)
- cyp-35A5 (CYtochrome P450 family): marker via orthology, IEA based on CYP2J2 (Hsa), CYP2R1 (Hsa)
- cyp-35B1: marker via orthology, IEA based on CYP2J2 (Hsa), CYP2R1 (Hsa)
- cyp-35B2: marker via orthology, IEA based on CYP2J2 (Hsa), CYP2R1 (Hsa)
- cyp-35B3: marker via orthology, IEA based on CYP2J2 (Hsa), CYP2R1 (Hsa)
- cyp-35C1: marker via orthology, IEA based on CYP2J2 (Hsa), CYP2R1 (Hsa)
- cyp-35D1: marker via orthology, IEA based on CYP2J2 (Hsa), CYP2R1 (Hsa)
- cyp-36A1: marker via orthology, IEA based on CYP2J2 (Hsa), CYP2R1 (Hsa)
- cyp-44A1: marker via orthology, IEA based on CYP24A1 (Hsa), CYP27B1 (Hsa)
- dach-1: marker via orthology, IEA based on CYP2J2 (Hsa), CYP2R1 (Hsa)
- daf-12: marker via orthology, IEA based on VDR (Hsa)
- daf-4: marker via orthology, IEA based on ACVR2B (Hsa)
- elt-1: marker via orthology, IEA based on GATA2 (Hsa)
- exc-15: marker via orthology, IEA based on AKR1C3 (Hsa), Akr1c3 (Rno)
- F13B12.2: marker via orthology, IEA based on SLC2A1 (Hsa)
- F53F1.2: marker via orthology, IEA based on AKR1C3 (Hsa)
- F53H8.3: marker via orthology, IEA based on SLC2A1 (Hsa)
- F56A4.3: implicated via orthology, IEA based on GSTP1 (Hsa)
- F56A4.4: implicated via orthology, IEA based on GSTP1 (Hsa)
- fdgt-1: marker via orthology, IEA based on SLC2A1 (Hsa)
- gap-2: marker via orthology, IEA based on DAB2IP (Hsa)
- glp-1: implicated via orthology, IEA based on Notch2 (Mmu)
- gnrr-4: marker via orthology, IEA based on F2R (Hsa)
- gpx-1: marker via orthology, IEA based on GPX4 (Hsa)
- gpx-2: marker via orthology, IEA based on GPX4 (Hsa)
- gpx-3: marker via orthology, IEA based on GPX1 (Hsa), GPX3 (Hsa)
- gpx-4: marker via orthology, IEA based on GPX3 (Hsa)
- gpx-5 (Glutathione peroxidase): marker via orthology, IEA based on GPX3 (Hsa)
- gpx-6: marker via orthology, IEA based on GPX4 (Hsa)
- gpx-7: marker via orthology, IEA based on GPX4 (Hsa)
- gsnl-1: marker via orthology, IEA based on GSN (Hsa)
- gst-1: implicated via orthology, IEA based on GSTP1 (Hsa)
- gst-10: implicated via orthology, IEA based on GSTP1 (Hsa)
- gst-23 (Glutathione S-transferase): implicated via orthology, IEA based on GSTP1 (Hsa)
- gst-25: implicated via orthology, IEA based on GSTP1 (Hsa)
- gst-41: implicated via orthology, IEA based on GSTP1 (Hsa)
- ham-1: implicated via orthology, IEA based on STOX1 (Hsa)
- hif-1: marker via orthology, IEA based on EPAS1 (Hsa), HIF1A (Hsa)
- iscu-1: marker via orthology, IEA based on ISCU (Hsa)
- itr-1: marker via orthology, IEA based on ITPR1 (Hsa), ITPR2 (Hsa), ITPR3 (Hsa)
- K03B8.6: marker via orthology, IEA based on MMP9 (Hsa)
- K08B4.7: marker via orthology, IEA based on CST3 (Hsa)
- K08F9.1: marker via orthology, IEA based on SLC2A1 (Hsa)
- kcnl-1: marker via orthology, IEA based on KCNN4 (Hsa)
- kcnl-3: marker via orthology, IEA based on KCNN4 (Hsa)
- kcnl-4: marker via orthology, IEA based on KCNN4 (Hsa)
- lbp-5: marker via orthology, IEA based on FABP4 (Hsa)
- lbp-6: marker via orthology, IEA based on FABP4 (Hsa)
- lbp-7: marker via orthology, IEA based on FABP4 (Hsa)
- lbp-8: marker via orthology, IEA based on FABP4 (Hsa)
- lbp-9: marker via orthology, IEA based on FABP4 (Hsa)
- let-23: marker via orthology, IEA based on ERBB2 (Hsa)
- let-526: marker via orthology, IEA based on ARID1A (Hsa)
- lin-12: implicated via orthology, IEA based on Notch2 (Mmu)
- mca-1: marker via orthology, IEA based on ATP2B1 (Hsa), ATP2B2 (Hsa), ATP2B3 (Hsa), ATP2B4 (Hsa)
- mca-2: marker via orthology, IEA based on ATP2B1 (Hsa), ATP2B2 (Hsa), ATP2B3 (Hsa), ATP2B4 (Hsa)
- mca-3: marker via orthology, IEA based on ATP2B1 (Hsa), ATP2B2 (Hsa), ATP2B3 (Hsa), ATP2B4 (Hsa)
- mlt-11: marker via orthology, IEA based on TFPI (Hsa)
- nhl-2: marker via orthology, IEA based on PML (Hsa)
- nhr-114: marker via orthology, IEA based on NR1H3 (Hsa)
- nhr-208: marker via orthology, IEA based on NR1H3 (Hsa)
- nhr-48: marker via orthology, IEA based on VDR (Hsa)
- ocr-1: marker via orthology, IEA based on TRPV5 (Hsa), TRPV6 (Hsa)
- ocr-2: marker via orthology, IEA based on TRPV5 (Hsa), TRPV6 (Hsa)
- ocr-3 (Ion transport domain-containing protein): marker via orthology, IEA based on TRPV5 (Hsa), TRPV6 (Hsa)
- ocr-4: marker via orthology, IEA based on TRPV5 (Hsa), TRPV6 (Hsa)
- osm-9: marker via orthology, IEA based on TRPV5 (Hsa), TRPV6 (Hsa)
- pat-2: marker via orthology, IEA based on Itga4 (Rno)
- R09B5.11 (Facilitated glucose transporter homolog): marker via orthology, IEA based on SLC2A1 (Hsa)
- sax-3: marker via orthology, IEA based on ROBO1 (Hsa)
- sex-1: implicated via orthology, IEA based on PPARG (Hsa)
- srp-2: implicated via orthology, IEA based on AGT (Hsa) | marker via orthology, IEA based on SERPINE1 (Hsa), SERPINF2 (Hsa)
- srp-6: implicated via orthology, IEA based on AGT (Hsa)
- srp-7: implicated via orthology, IEA based on AGT (Hsa) | marker via orthology, IEA based on SERPINF2 (Hsa)
- srp-8 (Serpin domain-containing protein): implicated via orthology, IEA based on AGT (Hsa) | marker via orthology, IEA based on SERPINA1 (Hsa), SERPINE1 (Hsa), SERPINF2 (Hsa)
- tag-290: marker via orthology, IEA based on TFPI (Hsa)
- unc-68: marker via orthology, IEA based on RYR1 (Hsa), RYR2 (Hsa), RYR3 (Hsa)
- ver-1: implicated via orthology, IEA based on FLT1 (Hsa)
- ver-3 (Tyrosine-protein kinase receptor ver-3): implicated via orthology, IEA based on FLT1 (Hsa)
- ver-4: implicated via orthology, IEA based on FLT1 (Hsa)
- W01A11.1 (Epoxide hydrolase;Microsomal epoxide hydrolase): implicated via orthology, IEA based on EPHX1 (Hsa)
- Y39G8B.2: marker via orthology, IEA based on Akr1c3 (Rno)
- Y45G12C.3: implicated via orthology, IEA based on GSTP1 (Hsa)
- Y55F3BR.2: marker via orthology, IEA based on TFPI (Hsa)
- ZC443.1: marker via orthology, IEA based on AKR1C3 (Hsa)
- ZK154.4: marker via orthology, IEA based on EBAG9 (Hsa)
- ZK484.7: marker via orthology, IEA based on PTPN2 (Hsa)
- zmp-5: marker via orthology, IEA based on MMP2 (Hsa)

Further genes annotated to more specific terms (4):
exo-3 F49B2.6 let-2 sma-6

Disease: pre-eclampsia
A hypertension occurring during pregnancy characterized by large amounts of protein in the urine (proteinuria) and edema, usually by the last trimester of pregnancy.
Identifier: DOID:10591
Synonyms: edema proteinuria hypertension gestosis; EPH complex; EPH Gestosis; gestational hypertension; hypertension induced by pregnancy; PEE
Parent terms: is a Pregnancy-Induced Hypertension
Child terms with annotated genes: mild pre-eclampsia (3); severe pre-eclampsia (8)
